MP_ABNORMAL_SUSCEPTIBILITY_TO_AGE_RELATED_RETINAL_DEGENERATION
Mus musculus, MSigDB 2026.2.Mm, Mammalian Phenotype Ontology

a change in the likelihood that an organism will develop retinal degeneration that is progressive with age

Exact source: MP:0031604

Members (53):
- Sirt6 (sirtuin 6)
- Lrp5 (low density lipoprotein receptor-related protein 5)
- Lztfl1 (leucine zipper transcription factor-like 1)
- Nmnat1 (nicotinamide nucleotide adenylyltransferase 1)
- Pank2 (pantothenate kinase 2)
- Rp2 (retinitis pigmentosa 2 homolog)
- Prph2 (peripherin 2)
- Ccr2 (C-C motif chemokine receptor 2)
- Gt(ROSA)26Sor (gene trap ROSA 26, Philippe Soriano)
- Rp1 (retinitis pigmentosa 1 (human))
- Slc6a6 (solute carrier family 6 (neurotransmitter transporter, taurine), member 6)
- Cln6 (ceroid-lipofuscinosis, neuronal 6)
- Nr2e1 (nuclear receptor subfamily 2, group E, member 1)
- Cd46 (CD46 antigen, complement regulatory protein)
- C1qtnf5 (C1q and tumor necrosis factor related protein 5)
- Rpgrip1 (retinitis pigmentosa GTPase regulator interacting protein 1)
- Pde6b (phosphodiesterase 6B, cGMP, rod receptor, beta polypeptide)
- Rho (rhodopsin)
- Cyp4v3 (cytochrome P450, family 4, subfamily v, polypeptide 3)
- Pin1 (peptidyl-prolyl cis/trans isomerase, NIMA-interacting 1)
- Rpe65 (retinal pigment epithelium 65)
- C3ar1 (complement component 3a receptor 1)
- Tmem218 (transmembrane protein 218)
- Aifm1 (apoptosis-inducing factor, mitochondrion-associated 1)
- Aipl1 (aryl hydrocarbon receptor-interacting protein-like 1)
- Idh3a (isocitrate dehydrogenase 3 (NAD+) alpha)
- Cerkl (ceramide kinase-like)
- Ccl2 (C-C motif chemokine ligand 2)
- Fam161a (family with sequence similarity 161, member A)
- Bbs2 (Bardet-Biedl syndrome 2)
- Slc24a1 (solute carrier family 24 (sodium/potassium/calcium exchanger), member 1)
- Bbs4 (Bardet-Biedl syndrome 4)
- Tulp1 (TUB like protein 1)
- Adam9 (ADAM metallopeptidase domain 9)
- Gnat1 (G protein subunit alpha transducin 1)
- Mkks (McKusick-Kaufman syndrome)
- Tub (TUB bipartite transcription factor)
- Rorb (RAR-related orphan receptor beta)
- Atf6 (activating transcription factor 6)
- Ttpa (tocopherol (alpha) transfer protein)
- Cln8 (CLN8 transmembrane ER and ERGIC protein)
- Mitf (melanogenesis associated transcription factor)
- Fscn2 (fascin actin-bundling protein 2)
- Alms1 (ALMS1, centrosome and basal body associated)
- Cep290 (centrosomal protein 290)
- Ap1g1 (adaptor protein complex AP-1, gamma 1 subunit)
- Clcn2 (chloride channel, voltage-sensitive 2)
- Bsg (basigin)
- Unc119 (unc-119 lipid binding chaperone)
- Clcn3 (chloride channel, voltage-sensitive 3)
- Cdhr1 (cadherin-related family member 1)
- Rab28 (RAB28, member RAS oncogene family)
- Uchl3 (ubiquitin carboxyl-terminal esterase L3 (ubiquitin thiolesterase))
